Organism: Drosophila melanogaster
Source: FlyEnrichr library GO Biological Process GeneRIF Predicted zscore
Set type: genes predicted for the term from their co-expression with genes already linked to it

Genes (102):
Gadd45, Sply, Gtpx, Jra, CDase, Itgbn, mew, CHMP2B, Mfe2, Gk1, Rab7, Rel, Dredd, unc-45, Prestin, Idgf2, TM9SF2, Xbp1, Mmp1, cher, Ssk, Idgf1, Gclc, PGRP-LA, wdp,
Atg9, Sec5, ALiX, Tig, Spn42Da, crq, Idgf3, p38a, dia, LanB1, Tep4, PGRP-LF, Trpml, Dif, Myo31DF, Mlc-c, Hem, puc, EndoGI, scb, Ets21C, Hnf4, IP3K2, Gpat4, Vps2,
ATP8B, LKRSDH, pes, Rab9, Uvrag, mys, SelG, gzl, betaTub97EF, GlcT, Efr, Mctp, Best1, Lip4, Arp1, gammaCOP, mib1, Lfg, Stat92E, CrebB, l(2)gd1, hry, Myd88, Rac2, Rab5,
Gale, PGRP-LB, Exo84, upd3, CecB, C1GalTA, Syb, Idgf6, dl, insc, Thor, Esyt2, Indy, cv-2, Sap-r, PGRP-LC, LamC, stck, shrb, SREBP, Galphaf, Sox21a, Rab6, stac, cpa,
Socs36E, pirk

Set: response to peptidoglycan (GO:0032494)
